Relations of Homo sapiens DEFB127 in curated interaction databases, through Pathway Commons

DEFB127 interacts with ACTBL2 (IntAct/BioGRID) [PMID 28514442, 33961781]; ACTR10 (IntAct/BioGRID) [PMID 28514442, 33961781]; ACTR1A (IntAct/BioGRID) [PMID 28514442]; ACTR1B (IntAct/BioGRID) [PMID 28514442, 33961781]; AQP6 (IntAct/BioGRID) [PMID 32296183]; ASZ1 (IntAct/BioGRID) [PMID 32296183]; AURKAIP1 (IntAct/BioGRID) [PMID 32296183]; BCL2L13 (IntAct/BioGRID) [PMID 32296183]; CD79A (IntAct/BioGRID) [PMID 32296183]; COPS5 (IntAct/BioGRID) [PMID 21145461]; CPLX4 (IntAct/BioGRID) [PMID 32296183]; DCTN2 (IntAct/BioGRID) [PMID 28514442]; DCTN3 (IntAct/BioGRID) [PMID 28514442, 33961781]; DCTN4 (IntAct/BioGRID) [PMID 28514442, 33961781]; DCTN5 (IntAct/BioGRID) [PMID 28514442, 33961781]; DCTN6 (IntAct/BioGRID) [PMID 28514442, 33961781]; EBP (IntAct/BioGRID) [PMID 32296183]; FAM174A (IntAct/BioGRID) [PMID 32296183]; FCER1G (BioGRID) [PMID 32296183]; HTRA1 (IntAct/BioGRID) [PMID 28514442, 33961781]; LMNA (BioGRID) [PMID 24623722]; MFSD14B (IntAct/BioGRID) [PMID 32296183]; MMGT1 (IntAct/BioGRID) [PMID 32296183]; PIANP (IntAct/BioGRID) [PMID 32296183]; SH3BGR (IntAct/BioGRID) [PMID 28514442, 33961781].
DEFB127 interacts with TFEC (IntAct/BioGRID) [PMID 25416956].